epithelial cell maturation involved in prostate gland development
Rattus norvegicus, Gene Ontology annotations

The developmental process, independent of morphogenetic (shape) change, that is required for an epithelial cell of the prostate gland to attain its fully functional state. An epithelial cell is a cell usually found in a two-dimensional sheet with a free surface.

Identifier: GO:0060743
Synonyms: prostate gland epithelial cell development
Parent terms: is a epithelial cell maturation; part of epithelial cell differentiation involved in prostate gland development
Aspect: biological process
Evidence codes: ISO sequence orthology

Genes annotated directly: acts upstream of or within, ISO (4):
Esr2, Fem1b, Foxa1, Hoxb13
